Organism: Sus scrofa
Source: Gene Ontology annotations
Aspect: biological process
Evidence codes: IEA electronic annotation

Genes annotated directly (1):
- GLI3 (GLI family zinc finger 3): involved in, IEA

GO term: thymocyte apoptotic process
Any apoptotic process in a thymocyte, an immature T cell located in the thymus.
Identifier: GO:0070242
Parent terms: is a T cell apoptotic process
